Organism: Gallus gallus
Source: Gene Ontology annotations
Aspect: biological process
Evidence codes: IEA electronic annotation

Genes annotated directly (1):
- FZD1 (frizzled class receptor 1): involved in, IEA

GO term: autocrine signaling
Signaling between cells of the same type. The signal produced by the signaling cell binds to a receptor on, and affects a cell of the same type.
Identifier: GO:0035425
Synonyms: autocrine signalling
Parent terms: is a cell-cell signaling
